# protein modification by small protein conjugation

Organism: Homo sapiens
Source: miEAA, miRPathDB GO Biological process mature

microRNAs (56):
hsa-miR-100-5p hsa-miR-106b-5p hsa-miR-125b-5p hsa-miR-130b-3p hsa-miR-138-5p hsa-miR-155-5p hsa-miR-15a-5p hsa-miR-15b-5p hsa-miR-16-5p hsa-miR-17-3p hsa-miR-17-5p hsa-miR-181a-5p hsa-miR-182-5p hsa-miR-183-5p hsa-miR-186-5p hsa-miR-18a-5p hsa-miR-193b-3p hsa-miR-195-5p hsa-miR-203a-3p hsa-miR-20a-5p hsa-miR-21-5p hsa-miR-22-3p hsa-miR-221-3p hsa-miR-27a-3p hsa-miR-29a-3p
hsa-miR-29b-3p hsa-miR-29c-3p hsa-miR-30a-5p hsa-miR-30b-5p hsa-miR-30c-5p hsa-miR-30d-5p hsa-miR-30e-5p hsa-miR-3153 hsa-miR-3154 hsa-miR-324-5p hsa-miR-340-5p hsa-miR-34a-3p hsa-miR-34a-5p hsa-miR-34b-5p hsa-miR-376c-3p hsa-miR-424-5p hsa-miR-4716-3p hsa-miR-484 hsa-miR-493-3p hsa-miR-605-3p hsa-miR-615-3p hsa-miR-6733-5p hsa-miR-6739-5p hsa-miR-6794-5p hsa-miR-6797-3p
hsa-miR-744-5p hsa-miR-889-3p hsa-miR-92a-1-5p hsa-miR-92a-3p hsa-miR-93-5p hsa-miR-96-5p
